Compounds and their targets, DGIdb
Organism: Homo sapiens
Each line gives the genes, then the name.

SMO (TTD) -> PMID25726713-Compound-20
SMO (TTD) -> PMID25726713-Compound-23
SMO (TTD) -> PMID25726713-Compound-29
SMO (TTD) -> PMID25726713-Compound-30
SMO (TTD) -> PMID25726713-Compound-31
SMO (TTD) -> PMID25726713-Compound-45
SMO (TTD) -> PMID25726713-Compound-59
SMO (TTD) -> PMID25726713-Compound-60
SMO (TTD) -> Pyrimidine derivative 21
SMO (TTD) -> Cyclic sulfonamide derivative 1
SMO (TTD) -> Cyclic sulfonamide derivative 2
SMO (TTD) -> Cyclic sulfonamide derivative 3
SMO (TTD) -> Cyclic sulfonamide derivative 4
SMO (TTD) -> Imidazo bicyclic iminium derivative 4
SMO (TTD) -> Imidazo bicyclic iminium derivative 7
SMO (TTD) -> Imidazo bicyclic iminium derivative 8
SMO (TTD) -> Imidazo bicyclic iminium derivative 9
SMO (TTD) -> PMID25726713-Compound-15
SMO (TTD) -> PMID25726713-Compound-17
SMO (TTD) -> PMID25726713-Compound-22
SMO (TTD) -> PMID25726713-Compound-25
SMO (TTD) -> PMID25726713-Compound-33
SMO (TTD) -> PMID25726713-Compound-37
SMO (TTD) -> PMID25726713-Compound-42
SMO (TTD) -> PMID25726713-Compound-56
SMO (TTD) -> Bicyclic hexapeptide derivative 1
SMO (TTD) -> Bicyclic hexapeptide derivative 2
SMO (TTD) -> Imidazo bicyclic iminium derivative 5
SMO (TTD) -> Imidazo bicyclic iminium derivative 6
SMO (TTD) -> PMID25726713-Compound-11
SMO (TTD) -> PMID25726713-Compound-12
SMO (TTD) -> PMID25726713-Compound-13
SMO (TTD) -> PMID25726713-Compound-24
SMO (TTD) -> PMID25726713-Compound-26
SMO (TTD) -> PMID25726713-Compound-27
SMO (TTD) -> PMID25726713-Compound-32
SMO (TTD) -> PMID25726713-Compound-34
SMO (TTD) -> PMID25726713-Compound-35
SMO (TTD) -> PMID25726713-Compound-38
SMO (TTD) -> PMID25726713-Compound-43
